Elevated expression in Smooth muscle cells (cell type group)
Homo sapiens, Human Protein Atlas

Genes (163):
- AARD (alanine and arginine rich domain containing protein): (cell type enhanced, 39.8 nCPM)
- ACOT4: (cell type enhanced, 2.6 nCPM)
- ACTA1 (actin alpha 1, skeletal muscle): (cell type enhanced, 278.1 nCPM)
- ACTA2: (group enriched, 7700.3 nCPM)
- ACTC1: (group enriched, 644.4 nCPM)
- ACTG2: (group enriched, 5914.1 nCPM)
- ACTN1: (cell type enhanced, 947.7 nCPM)
- ADAM33 (ADAM metallopeptidase domain 33): (cell type enhanced, 68.4 nCPM)
- ADAMTS1: (cell type enhanced, 356.9 nCPM)
- ADAMTS4: (cell type enhanced, 152.2 nCPM)
- ADAMTS8: (cell type enhanced, 25.8 nCPM)
- ADRA1A (adrenoceptor alpha 1A): (cell type enhanced, 205.3 nCPM)
- ADRA2C: (cell type enhanced, 40.6 nCPM)
- ALDH1B1: (cell type enhanced, 184.0 nCPM)
- ANGPTL2: (cell type enhanced, 67.8 nCPM)
- AOC3: (group enriched, 117.4 nCPM)
- ARHGEF25 (Rho guanine nucleotide exchange factor 25): (cell type enhanced, 5.1 nCPM)
- ARID5A: (cell type enhanced, 271.2 nCPM)
- BAG2 (BAG cochaperone 2): (cell type enhanced, 203.3 nCPM)
- BCHE: (cell type enhanced, 173.5 nCPM)
- C11orf96: (group enriched, 18.4 nCPM)
- C1QTNF2: (cell type enhanced, 16.0 nCPM)
- C3orf70: (cell type enhanced, 143.3 nCPM)
- CALD1: (cell type enhanced, 4434.5 nCPM)
- CASQ2: (cell type enhanced, 134.7 nCPM)
- CAV1: (cell type enhanced, 1110.3 nCPM)
- CAVIN1: (cell type enhanced, 433.8 nCPM)
- CFL2: (cell type enhanced, 373.7 nCPM)
- CHRM2: (cell type enhanced, 101.1 nCPM)
- CLEC3A: (cell type enhanced, 11.9 nCPM)
- CNN1: (cell type enhanced, 2790.8 nCPM)
- COL6A2: (cell type enhanced, 797.3 nCPM)
- CRISPLD2: (cell type enhanced, 856.6 nCPM)
- CSPG4: (cell type enhanced, 63.8 nCPM)
- CSRP1: (cell type enhanced, 2898.2 nCPM)
- CTF1: (cell type enhanced, 21.4 nCPM)
- DACT3: (cell type enhanced, 57.9 nCPM)
- DCD: (cell type enriched, 114.3 nCPM)
- DES: (group enriched, 7110.7 nCPM)
- DIRAS1: (cell type enhanced, 12.7 nCPM)
- DMPK: (cell type enhanced, 112.7 nCPM)
- DNAJB5: (cell type enhanced, 37.7 nCPM)
- DSTN (destrin, actin depolymerizing factor): (cell type enhanced, 3354.9 nCPM)
- EMILIN1: (cell type enhanced, 135.7 nCPM)
- EN1: (cell type enhanced, 36.4 nCPM)
- ENSG00000285880: (cell type enhanced, 3.1 nCPM)
- ENTREP1: (cell type enhanced, 459.6 nCPM)
- EPHX4: (cell type enhanced, 12.1 nCPM)
- FBXL22: (cell type enhanced, 85.7 nCPM)
- FERMT2: (cell type enhanced, 536.9 nCPM)
- FGF7: (cell type enhanced, 166.5 nCPM)
- FHL1: (cell type enhanced, 799.0 nCPM)
- FILIP1: (cell type enhanced, 653.5 nCPM)
- FLNA: (cell type enhanced, 2255.7 nCPM)
- FLNC: (group enriched, 273.4 nCPM)
- FOXF1: (group enriched, 32.5 nCPM)
- FXYD6: (cell type enhanced, 4.8 nCPM)
- GATA5: (cell type enhanced, 23.5 nCPM)
- GEM (GTP binding protein overexpressed in skeletal muscle): (cell type enhanced, 414.1 nCPM)
- GFRA4: (group enriched, 2.7 nCPM)
- GJC1: (cell type enhanced, 75.0 nCPM)
- HAND1 (heart and neural crest derivatives expressed 1): (cell type enriched, 12.3 nCPM)
- HOXC11: (cell type enhanced, 5.2 nCPM)
- HOXC6 (homeobox C6): (cell type enhanced, 3.2 nCPM)
- HOXC8: (cell type enhanced, 4.4 nCPM)
- HOXC9: (cell type enhanced, 9.0 nCPM)
- HSPB6: (cell type enhanced, 264.8 nCPM)
- IRAG1 (inositol 1,4,5-triphosphate receptor associated 1): (cell type enhanced, 64.2 nCPM)
- ITGA5: (cell type enhanced, 675.2 nCPM)
- ITGA8: (cell type enhanced, 222.3 nCPM)
- ITGB1BP2: (cell type enhanced, 5.0 nCPM)
- JMJD7-PLA2G4B: (cell type enhanced, 2.8 nCPM)
- JPH2: (cell type enhanced, 263.6 nCPM)
- KANK2: (cell type enhanced, 367.9 nCPM)
- KCNE4: (cell type enhanced, 140.6 nCPM)
- KCNMB1: (cell type enhanced, 229.0 nCPM)
- LGI2: (cell type enhanced, 33.5 nCPM)
- LIMS2: (cell type enhanced, 212.5 nCPM)
- LIPT1: (cell type enhanced, 2.9 nCPM)
- LMCD1: (cell type enhanced, 1089.9 nCPM)
- LMOD1 (leiomodin 1): (cell type enhanced, 698.6 nCPM)
- LPP (LIM domain containing preferred translocation partner in lipoma): (cell type enhanced, 3744.0 nCPM)
- LRRN4CL: (cell type enhanced, 22.4 nCPM)
- MAMDC2 (MAM domain containing 2): (cell type enhanced, 142.1 nCPM)
- MCAM: (group enriched, 290.4 nCPM)
- MEIS3: (cell type enhanced, 59.3 nCPM)
- MFAP4: (cell type enhanced, 238.5 nCPM)
- MMP3: (cell type enhanced, 27.1 nCPM)
- MRGPRF: (cell type enhanced, 157.5 nCPM)
- MRGPRX3 (MAS related GPR family member X3): (cell type enhanced, 2.6 nCPM)
- MSRB3: (cell type enhanced, 523.8 nCPM)
- MSTN: (cell type enhanced, 13.1 nCPM)
- MYH11 (myosin heavy chain 11): (group enriched, 1993.2 nCPM)
- MYL9: (cell type enhanced, 6679.7 nCPM)
- MYLK: (group enriched, 5303.5 nCPM)
- MYOCD: (group enriched, 311.9 nCPM)
- NCS1: (cell type enhanced, 150.9 nCPM)
- NPAS4: (group enriched, 6.7 nCPM)
- NRN1: (cell type enhanced, 140.5 nCPM)
- NTF3: (cell type enhanced, 50.7 nCPM)
- NXPH3: (cell type enhanced, 29.8 nCPM)
- P2RX1: (cell type enhanced, 253.8 nCPM)
- PALLD: (cell type enhanced, 1507.4 nCPM)
- PCP4: (cell type enhanced, 1761.7 nCPM)
- PDLIM3: (cell type enhanced, 1114.2 nCPM)
- PDLIM7: (cell type enhanced, 511.7 nCPM)
- PGM5: (cell type enhanced, 501.8 nCPM)
- PHYHIP: (cell type enhanced, 38.7 nCPM)
- PI15: (group enriched, 84.5 nCPM)
- PLA2G2C: (cell type enhanced, 30.6 nCPM)
- PLEKHO1: (cell type enhanced, 349.4 nCPM)
- PLN (phospholamban): (group enriched, 561.2 nCPM)
- PNCK: (cell type enhanced, 89.6 nCPM)
- POPDC2: (group enriched, 88.2 nCPM)
- PPP1R14A: (cell type enhanced, 956.9 nCPM)
- PRDM6 (PR/SET domain 6): (cell type enhanced, 78.6 nCPM)
- PRUNE2: (cell type enhanced, 1016.3 nCPM)
- PSD: (cell type enhanced, 146.5 nCPM)
- PTGIS: (cell type enhanced, 205.2 nCPM)
- RAB23: (cell type enhanced, 106.4 nCPM)
- RAMP1: (cell type enhanced, 816.6 nCPM)
- RASL12: (cell type enhanced, 170.5 nCPM)
- RBFOX3: (group enriched, 392.3 nCPM)
- RBPMS2: (cell type enhanced, 125.9 nCPM)
- RRAS: (cell type enhanced, 218.0 nCPM)
- RSPO1: (cell type enhanced, 19.0 nCPM)
- S1PR3: (cell type enhanced, 45.3 nCPM)
- SBSPON: (cell type enhanced, 111.0 nCPM)
- SCX: (cell type enhanced, 69.3 nCPM)
- SELENOM: (cell type enhanced, 1485.5 nCPM)
- SERTM1: (cell type enhanced, 94.5 nCPM)
- SHISAL1: (cell type enhanced, 19.5 nCPM)
- SLC2A4: (cell type enhanced, 3.4 nCPM)
- SLC9B2: (cell type enhanced, 134.2 nCPM)
- SLITRK3: (group enriched, 10.7 nCPM)
- SMTN: (cell type enriched, 1281.2 nCPM)
- SORBS1: (cell type enhanced, 2332.4 nCPM)
- SPARCL1: (cell type enhanced, 1882.3 nCPM)
- SPEG: (cell type enhanced, 122.3 nCPM)
- SPEGNB: (cell type enhanced, 8.1 nCPM)
- STON1-GTF2A1L: (cell type enhanced, 32.0 nCPM)
- SVIL: (cell type enhanced, 2168.5 nCPM)
- SYNM: (cell type enhanced, 1015.0 nCPM)
- SYNPO2: (cell type enhanced, 2284.8 nCPM)
- TACR2: (cell type enhanced, 43.6 nCPM)
- TAGLN (transgelin): (group enriched, 13251.0 nCPM)
- TCEAL1: (cell type enhanced, 238.6 nCPM)
- TCEAL3: (cell type enhanced, 319.4 nCPM)
- TCEAL4: (cell type enhanced, 967.7 nCPM)
- TCEAL6: (cell type enhanced, 18.5 nCPM)
- TCF21: (cell type enhanced, 56.0 nCPM)
- TCF23: (cell type enhanced, 18.3 nCPM)
- TGFB1I1: (cell type enhanced, 438.8 nCPM)
- TIPE3 (TNF alpha induced protein 8 like 3): (cell type enhanced, 102.0 nCPM)
- TMEM35A (transmembrane protein 35A): (group enriched, 34.1 nCPM)
- TMEM47: (cell type enhanced, 130.6 nCPM)
- TNC: (cell type enhanced, 691.0 nCPM)
- TPM1: (cell type enhanced, 5778.4 nCPM)
- TPM2: (group enriched, 8892.0 nCPM)
- TSPAN2: (cell type enhanced, 178.9 nCPM)
- TWIST1: (cell type enhanced, 59.3 nCPM)
- TWIST2: (cell type enhanced, 5.7 nCPM)
- ZCCHC12: (group enriched, 349.0 nCPM)
